Gene class: Protein kinase inhibitor
Species: Homo sapiens
Database: Human Protein Atlas

Genes (14):
CDKN1B, CDKN1C, PKIA, TESC, TRIB3, INCA1, CDKN1A, PKIG, PKIB, TRIB1, CAMK2N2, TRIB2, CAMK2N1, CHP1
